Advanced glycosylation end product receptor (AGER)
Therapeutic Target Database, clinical trial target

Gene: AGER
Synonyms: Receptor foradvanced glycosylation end products; RAGESEC; RAGE; AGER
Class: Immunoglobulin
Function: Mediates interactions of advanced glycosylation end products (age). These are nonenzymatically glycosylated proteins which accumulate in vascular tissue in aging and at an accelerated rate in diabetes. Receptor for amyloid beta peptide.

Drugs by highest clinical status
Phase 3: Pyridoxamine (inhibitor); PF-4494700 (antagonist)
Phase 2/3: Alagebrium chloride (breaker)
Phase 2: TTP-448 (modulator)
Phase 1: TTP-4000 (inhibitor)
Investigative: DBT-066 (modulator)
